# miRNA transport (GO:1990428)

Organism: Homo sapiens
Source: miEAA, GO Annotations indirect mature

microRNAs (178):
hsa-let-7c-3p, hsa-let-7f-2-3p, hsa-let-7f-5p, hsa-miR-101-3p, hsa-miR-103a-3p, hsa-miR-106a-5p, hsa-miR-106b-5p, hsa-miR-107, hsa-miR-1185-1-3p, hsa-miR-1185-2-3p, hsa-miR-1200, hsa-miR-1224-3p, hsa-miR-124-3p, hsa-miR-1253, hsa-miR-1260b, hsa-miR-1276, hsa-miR-1292-5p, hsa-miR-1296-5p, hsa-miR-1307-3p, hsa-miR-130a-3p, hsa-miR-130b-3p, hsa-miR-1323, hsa-miR-137-3p, hsa-miR-140-3p, hsa-miR-142-5p,
hsa-miR-145-5p, hsa-miR-147a, hsa-miR-149-5p, hsa-miR-1537-3p, hsa-miR-15a-5p, hsa-miR-15b-5p, hsa-miR-16-5p, hsa-miR-17-5p, hsa-miR-181c-5p, hsa-miR-1827, hsa-miR-18a-5p, hsa-miR-191-5p, hsa-miR-1910-3p, hsa-miR-195-5p, hsa-miR-196a-5p, hsa-miR-196b-5p, hsa-miR-197-3p, hsa-miR-19a-3p, hsa-miR-19b-3p, hsa-miR-202-5p, hsa-miR-204-5p, hsa-miR-20a-5p, hsa-miR-20b-5p, hsa-miR-21-5p, hsa-miR-211-5p,
hsa-miR-2115-3p, hsa-miR-216a-5p, hsa-miR-23b-5p, hsa-miR-25-3p, hsa-miR-2682-5p, hsa-miR-27b-3p, hsa-miR-301a-3p, hsa-miR-301b-3p, hsa-miR-302a-5p, hsa-miR-302b-3p, hsa-miR-302d-3p, hsa-miR-3065-5p, hsa-miR-30c-5p, hsa-miR-3156-5p, hsa-miR-3185, hsa-miR-3200-5p, hsa-miR-335-5p, hsa-miR-33a-3p, hsa-miR-340-5p, hsa-miR-34a-5p, hsa-miR-34b-5p, hsa-miR-34c-5p, hsa-miR-3529-3p, hsa-miR-3529-5p, hsa-miR-3609,
hsa-miR-361-5p, hsa-miR-3666, hsa-miR-370-3p, hsa-miR-372-3p, hsa-miR-373-3p, hsa-miR-374a-3p, hsa-miR-379-5p, hsa-miR-382-5p, hsa-miR-3978, hsa-miR-409-3p, hsa-miR-424-5p, hsa-miR-4295, hsa-miR-4316, hsa-miR-4324, hsa-miR-4438, hsa-miR-4446-5p, hsa-miR-4451, hsa-miR-4477a, hsa-miR-449a, hsa-miR-449b-5p, hsa-miR-449c-5p, hsa-miR-4539, hsa-miR-454-3p, hsa-miR-4641, hsa-miR-4649-3p,
hsa-miR-4650-3p, hsa-miR-4709-3p, hsa-miR-4724-5p, hsa-miR-4732-5p, hsa-miR-4755-5p, hsa-miR-4786-3p, hsa-miR-4796-3p, hsa-miR-484, hsa-miR-488-3p, hsa-miR-495-3p, hsa-miR-497-5p, hsa-miR-5006-3p, hsa-miR-505-3p, hsa-miR-515-5p, hsa-miR-519a-3p, hsa-miR-519b-3p, hsa-miR-519c-3p, hsa-miR-519d-3p, hsa-miR-519e-5p, hsa-miR-520a-3p, hsa-miR-526b-3p, hsa-miR-539-5p, hsa-miR-544b, hsa-miR-548ah-5p, hsa-miR-548c-3p,
hsa-miR-548o-3p, hsa-miR-548u, hsa-miR-551b-5p, hsa-miR-552-5p, hsa-miR-5582-3p, hsa-miR-5590-3p, hsa-miR-5688, hsa-miR-570-3p, hsa-miR-574-5p, hsa-miR-580-3p, hsa-miR-582-5p, hsa-miR-590-5p, hsa-miR-595, hsa-miR-605-5p, hsa-miR-606, hsa-miR-610, hsa-miR-615-3p, hsa-miR-623, hsa-miR-630, hsa-miR-6511a-5p, hsa-miR-655-3p, hsa-miR-6744-5p, hsa-miR-6758-3p, hsa-miR-6758-5p, hsa-miR-6770-5p,
hsa-miR-6777-3p, hsa-miR-6806-5p, hsa-miR-6808-5p, hsa-miR-6818-5p, hsa-miR-6831-3p, hsa-miR-6832-3p, hsa-miR-6832-5p, hsa-miR-6838-5p, hsa-miR-6856-5p, hsa-miR-6867-5p, hsa-miR-6893-5p, hsa-miR-708-3p, hsa-miR-7151-3p, hsa-miR-7158-3p, hsa-miR-7159-5p, hsa-miR-7161-5p, hsa-miR-7162-3p, hsa-miR-744-5p, hsa-miR-7843-3p, hsa-miR-7849-3p, hsa-miR-8069, hsa-miR-877-3p, hsa-miR-9-5p, hsa-miR-92a-3p, hsa-miR-93-5p,
hsa-miR-935, hsa-miR-940, hsa-miR-944
